Organism: Rattus norvegicus
Source: Alliance of Genome Resources disease annotations
Evidence codes: IEA electronic annotation

Associated genes (1):
- Tnni3 (troponin I3, cardiac type): implicated via orthology, IEA based on TNNI3 (Hsa), Tnni3 (Mmu)

Disease: hypertrophic cardiomyopathy 7
A familial hypertrophic cardiomyopathy that has material basis in heterozygous mutation in the TNNI3 gene on chromosome 19q13.4.
Identifier: DOID:0110313
Synonyms: CMH7; familial hypertrophic cardiomyopathy 7
Parent terms: is a familial hypertrophic cardiomyopathy
